# 17-beta hydroxysteroid dehydrogenase 3 deficiency

Organism: Homo sapiens
Source: DISEASES (Jensen lab), knowledge channel; confidence from 1 to 5

A pseudohermaphroditism characterized by undermasculinization in males including hypoplastic-to-normal internal genitalia with female external genitalia and the absence of a prostate, impaired testicular synthesis of testosterone resulting in insufficient formation of dihydrotestosterone during fetal development and resulting in pseudohermaphroditism in males that has material basis in homozygous or compound heterozygous mutation of the HSD17B3 gene on chromosome 9q22.

Genes annotated directly (1):
- HSD17B3 (hydroxysteroid 17-beta dehydrogenase 3): confidence 5, MedlinePlus

Further genes annotated to more specific terms (1):
- HSD17B4 (hydroxysteroid 17-beta dehydrogenase 4)

Identifier: DOID:0112248
Synonyms: 17-alpha ketosteroid reductase deficiency of testis; 17-beta-hydroxysteroid dehydrogenase deficiency; 17-Beta Hydroxysteroid Dehydrogenase III Deficiency; 17-Hydroxysteroid Dehydrogenase Deficiency; 17-ketoreductase deficiency; 17-ketosteroidreductase deficiency
Parent terms: is a autosomal recessive disease; is a gynecomastia; is a steroid inherited metabolic disorder; is a pseudohermaphroditism; is a 46, XY Disorders of Sex Development
Child terms with annotated genes: D-bifunctional protein deficiency (1)
